Organism: Homo sapiens
Source: Alliance of Genome Resources disease annotations
Evidence codes: IAGP association of genotype and phenotype; IEA electronic annotation

Associated genes (1):
- MLC1 (modulator of VRAC current 1): implicated, IAGP | implicated via orthology, IEA based on Mlc1 (Mmu)

Disease: megalencephalic leukoencephalopathy with subcortical cysts 1
A megalencephalic leukoencephalopathy with subcortical cysts characterized by early-onset macrocephaly and delayed-onset neurologic deterioration, including cerebellar ataxia, spasticity, epilepsy, and mild cognitive decline, that has material basis in homozygous or compound heterozygous mutation in the MLC1 gene on chromosome 22q13.
Identifier: DOID:0080316
Synonyms: MLC1; MLC1-RELATED CONDITION; Van Der Knaap disease
Parent terms: is a autosomal recessive disease; is a megalencephalic leukoencephalopathy with subcortical cysts
